Organism: Homo sapiens
Source: Enrichr library PFOCR Pathways 2023
Set type: genes read from a pathway figure of a published paper
Resource: https://pfocr.wikipathways.org/

Genes (23):
CAPN2, ADAM10, MAPK1, RTN3, APOE, MAPT, APP, NOS1, BAD, CASP9, CASP8, CASP3, GNAQ, BACE1, BID, PLCB3, ITPR2, FADD, CACNA1C, PPP3CB, CYCS, CALM3, TNFRSF1A

Gene set: PMC7477886 F4
Study: PMC7477886
